UPK1B
Homo sapiens, Harmonizome dataset Pathway Commons Protein-Protein Interactions

uroplakin 1B. The protein encoded by this gene is a member of the transmembrane 4 superfamily, also known as the tetraspanin family. Most of these members are cell-surface proteins that are characterized by the presence of four hydrophobic domains. The proteins mediate signal transduction events that play a role in the regulation of cell development, activation, growth and motility. This encoded protein is found in the asymmetrical unit membrane (AUM) where it can form a complex with other transmembrane 4 superfamily proteins. It may play a role in normal bladder epithelial physiology, possibly in regulating membrane permeability of superficial umbrella cells or in stabilizing the apical membrane through AUM/cytoskeletal interactions. The use of alternate polyadenylation sites has been found for this gene. [provided by RefSeq, Jul 2008] (NCBI Entrez Gene Database, 7348)

Link: http://www.ncbi.nlm.nih.gov/gene/7348
Set type: interacting protein
Association: protein-protein associations from low-throughput or high-throughput protein-protein interaction data
Measurement: association by data aggregation

Genes (2):
UPK3A UPK3B
